# PD001618

Organism: Homo sapiens
Source: Probes & Drugs

Targets (16):
- TP53 (tumor protein p53): biochemical pActivity 4.9
- LMNA (lamin A/C): biochemical pActivity 5.5
- SENP6 (SUMO specific peptidase 6): biochemical pActivity 4.06
- CYP3A4 (cytochrome P450 family 3 subfamily A member 4): biochemical pActivity 5.5
- SENP7 (SUMO specific peptidase 7): biochemical pActivity 5.01
- SMN1 (survival of motor neuron 1, telomeric): biochemical pActivity 4.53
- RAB9A (RAB9A, member RAS oncogene family): biochemical pActivity 5.45
- SENP8 (SUMO peptidase family member, NEDD8 specific): biochemical pActivity 4.94
- CASP3 (caspase 3): biochemical pActivity 4.78
- ALOX15 (arachidonate 15-lipoxygenase): biochemical pActivity 5.4
- IP6K2 (inositol hexakisphosphate kinase 2): biochemical pActivity 4.89
- AKR1B1 (aldo-keto reductase family 1 member B): biochemical pActivity 5.28
- RORC (RAR related orphan receptor C): biochemical pActivity 4.75
- MAPT (microtubule associated protein tau): biochemical pActivity 5.2
- NPC1 (NPC intracellular cholesterol transporter 1): biochemical pActivity 5.25
- HPGD (15-hydroxyprostaglandin dehydrogenase): biochemical pActivity 4.7
